Disease: Microhydranencephaly
Species: Rattus norvegicus
Database: Rat Genome Database disease ontology annotations
Identifier: DOID:9002767
Synonyms: Hydranencephaly and microcephaly; MHAC; NDE1-RELATED MICROHYDRANENCEPHALY
Parent terms: is a microcephaly; is a hydranencephaly
Evidence codes: ISO sequence orthology

Genes annotated directly (1):
- Nde1 (nudE neurodevelopment protein 1): ISO from CTD; ISO from OMIM; ISO from ClinVar PMID:25741868
